prenyltransferase activity
Pseudomonas aeruginosa PAO1, Gene Ontology annotations

Catalysis of the transfer of a prenyl group from one compound (donor) to another (acceptor).

Identifier: GO:0004659
Parent terms: is a transferase activity, transferring alkyl or aryl (other than methyl) groups
Child terms with annotated genes: 4-hydroxybenzoate polyprenyltransferase activity (1); protoheme IX farnesyltransferase activity (2); flavin prenyltransferase activity (1); prenyl diphosphate synthase activity (2)
Aspect: molecular function
Evidence codes: IBA biological aspect of ancestor; IDA direct assay; IEA electronic annotation

Genes annotated directly (5):
- PA4019 (aromatic acid decarboxylase): enables, IDA PMID:26083743; IEA
- ubiA (4-hydroxybenzoate octaprenyltransferase): enables, IEA
- ispA (geranyltranstransferase): enables, IEA; IBA
- uppS (ditrans,polycis-undecaprenyl-diphosphate synthase): enables, IEA
- ispB (octaprenyl-diphosphate synthase): enables, IEA; IBA

Further genes annotated to more specific terms (2):
- PA0113 (protoheme IX farnesyltransferase)
- cyoE2
